Organism: Danio rerio
Source: FishEnrichr library GO Biological Process 2018
Set type: genes annotated to a Gene Ontology biological process

Genes (10):
cnpy1 ext2 fgf1a fgfbp1a fgfr1a fgfr1b fgfr4 gata3 kl trim71

Gene set: cellular response to fibroblast growth factor stimulus (GO:0044344)
